Gene set: PMC9067149-MOL2-16-1891-s001.xlsx-Overlap U3034-31 T UP-Non-overlapping Genes U3034MG
Species: Homo sapiens
Database: Enrichr library Rummagene signatures
Study: PMC9067149
Set type: gene sets mined from supplementary tables of open-access papers
Resource: https://rummagene.com/

Labelled up (96):
- ABL2 (ABL proto-oncogene 2, non-receptor tyrosine kinase)
- ACTBL2 (actin beta like 2)
- ADAMTS15 (ADAM metallopeptidase with thrombospondin type 1 motif 15)
- ADARB1 (adenosine deaminase RNA specific B1)
- ALDH1A3 (aldehyde dehydrogenase 1 family member A3)
- AMIGO2 (adhesion molecule with Ig like domain 2)
- ANKRD1 (ankyrin repeat domain 1)
- ANO1 (anoctamin 1)
- BHLHE41 (basic helix-loop-helix family member e41)
- C1QL3 (complement C1q like 3)
- CACNG4 (calcium voltage-gated channel auxiliary subunit gamma 4)
- CCDC80 (coiled-coil domain containing 80)
- CCND1 (cyclin D1)
- CD274 (CD274 molecule)
- CMIP (c-Maf inducing protein)
- COL1A1 (collagen type I alpha 1 chain)
- CRYAB (crystallin alpha B)
- CRYGS (crystallin gamma S)
- CXCL12 (C-X-C motif chemokine ligand 12)
- CXCR4 (C-X-C motif chemokine receptor 4)
- DAAM1 (dishevelled associated activator of morphogenesis 1)
- DBNDD1 (dysbindin domain containing 1)
- DENND11 (DENN domain containing 11)
- DGKI (diacylglycerol kinase iota)
- ECI2 (enoyl-CoA delta isomerase 2)
- EDN1 (endothelin 1)
- EFEMP1 (EGF-like fibulin extracellular matrix protein 1)
- ELAPOR1 (endosome-lysosome associated apoptosis and autophagy regulator 1)
- ELK3 (ETS transcription factor ELK3)
- ELMOD1 (ELMO domain containing 1)
- ETV6 (ETS variant transcription factor 6)
- FBLN5 (fibulin 5)
- FGF2 (fibroblast growth factor 2)
- FLNB (filamin B)
- FLNC (filamin C)
- FOXD1 (forkhead box D1)
- FSTL3 (follistatin like 3)
- GALNT1 (polypeptide N-acetylgalactosaminyltransferase 1)
- GALR1 (galanin receptor 1)
- GFPT2 (glutamine--fructose-6-phosphate transaminase 2)
- GJA1 (gap junction protein alpha 1)
- GPN1 (GPN-loop GTPase 1)
- GREM1 (gremlin 1, DAN family BMP antagonist)
- HBEGF (heparin binding EGF like growth factor)
- HEG1 (heart development protein with EGF like domains 1)
- HIVEP3 (HIVEP zinc finger 3)
- HS3ST3A1 (heparan sulfate-glucosamine 3-sulfotransferase 3A1)
- ID3 (inhibitor of DNA binding 3)
- IER5L (immediate early response 5 like)
- IFFO2 (intermediate filament family orphan 2)
- IGFL2 (IGF like family member 2)
- IGFL3 (IGF like family member 3)
- IGFL4 (IGF like family member 4)
- IL1RAP (interleukin 1 receptor accessory protein)
- IRF2BP2 (interferon regulatory factor 2 binding protein 2)
- IRX3 (iroquois homeobox 3)
- KIF3C (kinesin family member 3C)
- KLF7 (KLF transcription factor 7)
- LPCAT2 (lysophosphatidylcholine acyltransferase 2)
- LRRN3 (leucine rich repeat neuronal 3)
- LTBP2 (latent transforming growth factor beta binding protein 2)
- ME1 (malic enzyme 1)
- MICAL2 (microtubule associated monooxygenase, calponin and LIM domain containing 2)
- MMP15 (matrix metallopeptidase 15)
- MYOCD (myocardin)
- NEDD4 (NEDD4 E3 ubiquitin protein ligase)
- NTN1 (netrin 1)
- PDCD1LG2 (programmed cell death 1 ligand 2)
- PGM2 (phosphoglucomutase 2)
- PHLDB1 (pleckstrin homology like domain family B member 1)
- PIPOX (pipecolic acid and sarcosine oxidase)
- PLAT (plasminogen activator, tissue type)
- PLXND1 (plexin D1)
- PRRX1 (paired related homeobox 1)
- PXDC1 (PX domain containing 1)
- RAPH1 (Ras association (RalGDS/AF-6) and pleckstrin homology domains 1)
- RASL11B (RAS like family 11 member B)
- RNF121 (ring finger protein 121)
- RNF217 (ring finger protein 217)
- SEMA3C (semaphorin 3C)
- SERTM1 (serine rich and transmembrane domain containing 1)
- SHISA9 (shisa family member 9)
- SLC35F2 (solute carrier family 35 member F2)
- SLITRK6 (SLIT and NTRK like family member 6)
- SLN (sarcolipin)
- SMAD9 (SMAD family member 9)
- SNAI1 (snail family transcriptional repressor 1)
- TBC1D1 (TBC1 domain family member 1)
- TGFBI (transforming growth factor beta induced)
- THBS1 (thrombospondin 1)
- TLL2 (tolloid like 2)
- TNFRSF12A (TNF receptor superfamily member 12A)
- TNFRSF19 (TNF receptor superfamily member 19)
- TPH1 (tryptophan hydroxylase 1)
- USP31 (ubiquitin specific peptidase 31)
- VAV2 (vav guanine nucleotide exchange factor 2)
